Organism: Rattus norvegicus
Source: Gene Ontology annotations
Aspect: biological process
Evidence codes: IEA electronic annotation; ISO sequence orthology

Genes annotated directly (1):
- Macroh2a1 (macroH2A.1 histone): involved in, IEA; ISO

Further genes annotated to more specific terms (1):
Nqo1

GO term: regulation of NAD metabolic process
Any process that modulates the frequency, rate or extent of NAD metabolic process.
Identifier: GO:1902688
Synonyms: regulation of NAD (oxidized) metabolic process; regulation of NAD (oxidized) metabolism; regulation of NAD metabolism; regulation of nicotinamide adenine dinucleotide metabolic process; regulation of nicotinamide adenine dinucleotide metabolism; regulation of oxidized NAD metabolic process
Parent terms: is a regulation of purine nucleotide metabolic process
Regulates: regulates NAD+ metabolic process
Child terms with annotated genes: positive regulation of NAD metabolic process (1)
